Organism: Homo sapiens
Source: ChEA3 tissue library, breast
Content: genes co-expressed with the factor in samples of this tissue

Co-expressed genes (300):
PPM1M, SLC12A6, AC019084.7, AC011742.3, POLR3KP1, RP11-812I20.2, RP11-290L1.4, TRA2A, OR9H1, FBXO42, RBPMS2P1, CH17-60O17.7, UBXN7, OR7E33P, RP11-950K24.2, ZNF805, RP11-802O23.4, RP1-228P16.1, CTC-559E9.9, IFNA1, PITPNA, IL15RA, TIMM8BP1, RP4-612C19.1, KLF9,
RP3-391O22.3, RP11-79M21.3, AL358852.1, AC012314.19, PLXDC1, TNKS2, RP11-365F18.6, LOC102723475, RP11-51L5.5, AK4P4, RP5-1061H20.3, STARD8, PER2, PLCXD2, RP11-402G3.5, LMOD1, IL23R, AOAH, FILIP1L, ZNF143, SPARCL1, DDX43P2, CHL1, CTD-2552B11.3, PDZRN3,
FOXO3, SERPING1, PABIR1, PPP1R12B, NRBF2P5, TGFBR3, RGL1, ADAMTS5, MFAP4, DCN, IGSF10, SASH1, EDNRB, RP11-1221G12.2, LIFR, PLPP3, ZNF878, FNDC7, FAM89A, RORA, RPS3AP12, AGRP, PIK3R1, TCF4, FMO2,
DEF8, IGF1, KMT2E, ISM1, DCAF5, CTD-2083E4.5, HMGN1P10, ACTA2, CNN1, SLIT3, LDB2, JAML, PLSCR4, ADGRL4, AC016772.4, AKAP13, JUN, PNMA8B, NCOA1, EGR2, SNRK, CRACDL, PNRC1, C1R, SPAAR,
FOXO3B, CD93, PDK4, NSUN3, RP11-346C16.4, SPRY1, TCF7L2, MYH11, RP4-633I8.3, XKR6, RP11-326C3.16, HLF, MFSD8, RP4-800G7.3, PTPRB, ADGRA2, RP11-383F6.1, KCTD12, LHFPL6, ARRDC3, LAMA2, PLPP1, AC016831.3, CD34, ZFP36L2,
MYLK, ACRV1, RP11-567O18.1, COL14A1, TRIM60P16, APOLD1, DEPP1, CD302, TOB2, PDGFD, EGR1, C1S, GSN, CXCL12, KCNK7, RGCC, RP11-325E14.5, SSPN, LBH, AQP1, EBF1, GIMAP6, LHX8, ZBTB20, ECM2,
EMCN, RP11-201O14.1, JAM2, SYNPO2, KRT17P5, SMARCA2, ANGPTL2, FLT1, MTRF1LP1, TSHZ3, A2M, FOSB, POU3F1, MGAT4EP, AK5, ANGPTL1, NFIA, RERE, RUNX1T1, H6PD, VEGFD, RP11-432B6.3, PDGFRA, RP11-296L22.7, ABCA10,
PCDH18, SVEP1, S1PR1, OLFML1, TEK, NATD1, CBX7, TBX15, SERPINF1, IGHA2, CPXM2, PODN, GIMAP8, TPPP, TRAV29DV5, GEM, LPP, OGN, LRP1, JCAD, CX3CL1, FBLN5, ARID1B, CDH5, SELENOP,
CCDC80, HSPA1B, PECAM1, STAT5A, PPP1R3B, KDR, CFAP54, GARRE1, NLRP1, NR3C2, CTSO, ARID5A, ITGA1, PDLIM3, TNS1, CYYR1, KIT, AC007881.4, RCL1, TMX4, SOCS3, ANK2, ZBTB16, PRDM1, CEP68,
FAM13A, AC067940.1, ZFP36, FOXN3, KIAA1217, LTBP4, RP11-705C15.2, CYBRD1, SCARA5, AC079807.3, IRAG1, DIPK2B, HELQ, RNF138P1, FAM117A, RP11-117N2.2, HIC1, DYDC1, COL6A6, RAI2, RHOJ, UPF1, KLF6, NID1, AC109829.2,
CCL14, SORBS1, TXNIP, DAAM2, NDRG2, ARHGAP31, PDGFRB, CTD-2022H16.3, ADAM33, FOXO1, JMJD1C, FZD3, DDR2, TNN, ZCCHC24, GNLY, MPDZ, ATF7, TBC1D17, SKI, RBMS3, DCHS1, FOS, ZEB2, VAMP2,
TNXB, RESF1, OXTR, UTRN, TRBV19, DPT, DTHD1, HCG4P11, ITIH5, MDFIC, USPL1, RHOU, CRTC3, PTPN4, ARHGEF40, CLEC14A, EPAS1, SETBP1, ABCG5, SIK2, LAMA4, AAK1, JCHAIN, ITGA9, DUSP1

Transcription factor: ARID5B (AT-rich interaction domain 5B)
